# Dowling-Degos Disease

Organism: Homo sapiens
Source: Comparative Toxicogenomics Database

Marker or mechanism genes (4):
- ADAM10 (ADAM metallopeptidase domain 10): OMIM 615537
- KRT5 (keratin 5): OMIM 179850
- POFUT1 (protein O-fucosyltransferase 1): OMIM 615327
- POGLUT1 (protein O-glucosyltransferase 1): OMIM 615696

Identifier: MESH:C562924
